MZF1 (myeloid zinc finger 1)
Homo sapiens, ChEA3 tissue library, colon

Content: genes co-expressed with the factor in samples of this tissue

Co-expressed genes (300):
LENG8, AHSA2P, TTLL3, NSUN5P1, WASH2P, NPIPB5, EME2, CCNL2, KMT2B, RP11-231C14.4, SRRM2, TMEM259, PNKP, TPCN1, GAK, ENGASE, CRIPAK, PAN2, NPIPA1, WASH6P, ZMIZ2, MAN2C1, SNRNP70, NPIPB3, RHOT2,
NFATC2IP, TUBGCP6, FAM193B, KIFC2, ZNF276, MLLT6, SEC31B, PILRB, ATG4B, C1orf159, ARRDC1, CLK2, D2HGDH, NISCH, CAPN15, CSAD, HOOK2, AKAP17A, TSC2, SELENOO, GIGYF1, PHYKPL, REXO1, PPP6R2, IRF3,
FAM229A, SUGP2, ZXDC, YJU2B, PI4KAP2, ZFTRAF1, SHROOM1, DMAP1, JMJD7-PLA2G4B, ARHGAP27, DNAH1, SLC35E2B, MIB2, ARHGEF2, ATP13A1, CLASRP, INO80E, LLGL2, DGKQ, AP1G2, ZNF862, PLXNB1, DCAF8, ANAPC2, SPACA4,
MICAL1, HDAC10, DNM2, FASTK, STK36, GOLGA8A, MYO18A, CRTC1, TBC1D3L, STK11, SLC38A10, MUM1, HEXD, TBC1D17, MINK1, EGFL8, SRSF4, ECHDC2, CROCC, TAF1C, CHKB-CPT1B, ABR, ACAP3, SLC9A8, CPT1B,
SLC6A7, DGKD, ANO9, TNK2, RXRB, SAFB2, PLEKHM1P1, GBA2, TRPM4, LZTR1, HSF4, PRR12, VPS28, CDK11A, RP11-2C24.9, FBRSL1, PNPLA2, MIGA2, ABCC3, NADSYN1, INF2, TYK2, ULK3, FCSK, CPSF1,
TMEM63A, SRSF5, AP2A2, TAFAZZIN, TRIM66, GABBR1, MAPK8IP3, PFKL, ITFG2, MAMDC4, NPIPB11, POLG, TMEM94, CICP14, CAPN10, NSUN5P2, RABL6, MAU2, ARGLU1, TTC31, ARHGEF10L, BICRA, MYO9B, POGZ, DOT1L,
MBD6, PI4KAP1, TCF25, SYMPK, HIP1R, CDK10, ZFYVE27, ACIN1, LUC7L, PRR14, PLA2G6, DNHD1, RP4-583P15.15, ZNF444, GGA1, CSNK1D, SKIC2, TNRC18, MAST2, USP21, FBRS, FNBP4, INTS11, CDK5RAP3, SH2B1,
LRP5L, FAM156A, ZACN, MAP2K7, SIN3B, DGCR8, SLC12A7, GTPBP2, AGAP6, RFX1, SGSM2, RP11-514P8.6, EHBP1L1, RNF207, NOXA1, GGT7, NEIL1, VAMP2, ALS2CL, INPPL1, CC2D1A, NUMA1, ENOSF1, ZNF592, ZNF76,
BTBD2, UCKL1, PABPC1L, GSTK1, MAN2A2, FBXW5, NPIPB4, ADCY6, PPP1R37, MADD, RP13-104F24.1, RUSF1, FHIP2B, HOXB5, GSE1, PLA2G4B, ZNF513, OSBPL7, PACS2, ACADVL, ZDHHC7, PCGF3, TEP1, CLUHP3, YJEFN3,
RNPEPL1, DUS1L, BICDL2, MLXIP, CYTH2, GOLGA2P5, NRBP2, DIP2A, PCED1A, FZR1, SFSWAP, PPIL2, NAA40, PLEKHH1, CTBP1, PLEKHG3, WASH5P, RAPGEFL1, STAG3L5P, RASSF7, SIDT2, PLXNB2, NAXD, SPIRE2, DAZAP1,
RP11-274B21.3, MICALL2, PIGQ, MAP3K11, PKD1P6, GTPBP6, ARFGAP1, PI4KA, SETD1B, CDK11B, SLC25A28, SLC8B1, FO538757.1, NHSL3, PTOV1, UPK3BL1, MYO7B, TOP3B, EPHA10, REPIN1, DCST2, CAMSAP3, NAPRT, EZH1, ADAMTS13,
ACAD10, WNK2, APBB3, MSANTD2, KAT2A, AMN, DENND4B, CNOT3, SF1, CABIN1, FLYWCH1, RBM6, ARHGEF16, PIDD1, RBM33, RP13-104F24.3, ZFYVE28, ZNF703, CIRBP, ZNF700, MICAL3, PLEKHA6, EPS8L2, FBXL8, FBXW4
